GOBP_REGULATION_OF_PROTEIN_METABOLIC_PROCESS
Homo sapiens, MSigDB 2026.2.Hs, GO biological process

regulation of protein metabolic process

Exact source: GO:0051246

Members (1515):
LTBR, TPD52L1, PCSK5, SLC25A37, INS, PSMB5, AIDA, SEMG1, ARNT, CYP51A1, HSPBP1, NRG1, BIRC3, PPEF1, EIF4E2, SIRT2, RAF1, PIAS3, MIR125A, MAP3K20, NFE2L2, BIN1, BRAT1, PKD1, PSMA8,
UCHL5, KAT2B, SIRT6, TM4SF20, GADD45A, GUF1, CST4, IL34, OGT, SMURF1, CDKN2A, GCN1, JAK3, CRIPTO, DR1, HBEGF, METAP1, TIMP2, MIR148B, EIF1, ODC1, ISL1, GSK3A, FBXO5, DHX57,
PSMD10, PRKCG, MIR520B, ITM2B, PPP2R3A, KLKB1, PAEP, MDM2, ADAM8, BIRC8, NCBP1, TIMP3, MYD88, HECTD1, PRRC2A, TARDBP, YBX3, EIF4A1, GBA1, SIRT7, PPP1R15B, FRY, HTATIP2, CNBP, FGF7,
FN1, FGF2, CDC20B, PAIP2, PRNP, MAP2K2, SPOP, ABCB10, CHRNA7, FGFR3, RELA, PDGFRB, KCTD10, BOLL, CDC14B, PTTG1IP, ZZZ3, CDK1, STK4, IL4, KIF14, EZH2, FAM170A, RECK, GSN,
CST3, MMD2, RPS7, ADGRB1, USP26, COPS7B, CCNT2, RHBDD1, WFS1, GEMIN5, APOD, CCNY, GPX1, HIF1A, MIR126, SPINK7, PRKAR2A, SERPINE2, CBX4, MAPK9, RBM3, CORO1C, UPF3A, ERBB4, UFL1,
HSPB1, ZFP36L2, VPS25, DGAT2, GPS2, CD28, ITGA2, DOK7, CCNT1, N4BP1, TFR2, SOX17, GNL3, KIT, WDR20, VPS11, FBLN1, DCUN1D4, SARS1, P3H1, SERPINB4, SERPINB1, MIR181C, PSMF1, LEP,
CEP295, WNT5A, ALS2, TANK, MALT1, EPAS1, BAD, EEF1A1, ITLN1, CNTF, PILRB, ZNF268, PIN1, TM9SF2, SPINK14, RNF185, BEX1, DVL1, PLAA, SCRIB, GAPDH, DMTN, PFDN1, LSM14A, EIF4EBP3,
AXIN2, TMIGD1, PKM, RPL5, IL17F, RASSF1, F2, IGF2BP2, QTMAN, MAP2K1, PRMT6, NHERF1, STK38, RPS27L, ASB5, EIF5B, FANCI, SURMIR, MARCHF6-DT, DHX36, CPEB1, CR1, RGS14, ELANE, CCNK,
EIF5A, ITGB3, RPS6KB2, USP7, EIF2AK2, PIK3C3, SH3D19, MIR135B, BZW2, THBS1, MIR659, CSNK2B, EEF1AKMT1, SSH1, AKT2, DAPK1, CDK12, LARP1B, EPHA7, TMEM98, PABIR1, CARD14, TRIB2, MIR199A1, ADCY8,
PIBF1, CDKN3, THPO, GOLGA2, PRSS22, CDK5RAP1, LILRA5, MIR98, ADCYAP1, MIR27B, ADARB1, YTHDF3, PUM3, MIR106A, CHAC1, PSMA6, SNX3, STAT2, OAZ2, PFDN6, SHFL, NANOS1, LAPTM5, EEF1AKMT2, WTIP,
EIF4EBP2, TIMP1, FSCB, TBC1D10A, DMWD, EIF2B3, UQCC2, PLAT, CSNK1E, RAB3GAP1, MMP9, MIR138-1, KDM4D, PSME1, RMND1, LARP4B, MIR483, RIPK2, CLIP3, BAG2, ANGPT4, BAG6, HERC5, NQO1, GIGYF1,
OSM, SUMO2, EIF3C, TNFRSF18, FBXO32, DCUN1D1, ILF3, CNDP1, GNL3L, PRKACA, SORL1, NDFIP1, IMPACT, ZFP91, CADM4, MRPL4, MSI1, LIMD1, PSMD13, SPHK1, CAPRIN1, MIR214, RIGI, EIF3B, QRICH2,
UVRAG, NOD2, PRKCH, VBP1, RCN3, RASD2, PARP16, TRIM32, GSK3B, RBM24, CACUL1, NPTN, PRKCE, TRAF3, TRNAU1AP, SELENOT, MYCNOS, CHEK2, SYNCRIP, BTG2, POLDIP3, BEX3, IL7R, SIRT1, RPL10,
UBQLN1, CAMKK2, IFNL1, CLEC3B, HDAC4, PSMA3, CSNK2A3, HDAC2, ZNF598, AQP11, MARCHF7, SERPINE1, RBX1, SHMT1, PSMD8, UFSP2, HDAC6, TNK2, RASSF2, PARP14, LATS2, GAS6, ASB11, PSMD11, TNRC6B,
RIC1, DDRGK1, MDM4, RPS6KA3, IDE, MIR15B, TMEM259, TRIB3, KHDRBS1, VSIR, IRAK2, PSMC2, COPS5, PSMA1, TRIM21, MIR455, MIR204, TNFSF12, SIK2, CCNE2, BCL3, SAE1, KEAP1, HGS, MIR125B1,
MINAR1, SGSM3, DACT1, ABCA2, FBXL20, MIR499A, SFN, ZGPAT, SMG8, PKIA, TADA3, RNF139, PSMB7, CDC6, BCAP29, MIR520C, MYLIP, SLC2A13, ARRDC3, BMAL1, ANGPTL8, PARP9, PSMD7, MIR141, RAB1A,
PRMT3, CCNG1, IL18, USP44, HSPA5, IL11, MIR205, UBE2L3, DUSP7, CTSZ, CASP3, NCBP2, CDC20, DAOA, GRB7, ACP4, MAD2L1, DHFR, MIR107, F8A3, NNMT, PRELID1, CNKSR3, SMYD5, HABP4,
RASGRP1, SGTA, YBX1, PSENEN, PSMD12, SLC6A6, STRADA, MIR19B1, UBE3A, SUFU, PDGFB, TNP2, MIR146A, SNX6, MGAT4D, CSF1, CCDC22, HIPK3, MIR874, IFRD2, EGF, U2AF2, PSMB4, DDX3X, CALR,
PURA, ZNF540, MIR520E, SAMD4A, DERL1, DNAJC3, SAMSN1, EFNA1, TRUB2, LAPTM4B, DET1, PRKAR1B, CCAR2, BMI1, HFE, ROCK2, IL10RB, RPS6KB1, LTA, SERPINB8, EEFSEC, PSMD6, MIRLET7A1, WDFY2, C1QBP,
ATXN3L, MTG1, IL6, PIWIL2, CDKN1A, NEURL3, APC, ACO1, EGFR, USP8, MIR147A, CD84, FLCN, BAK1, DDX1, ODAM, MRPL1, PLGRKT, TNFRSF10B, MIR298, MAPKAPK5, RAMP1, USP14, FKBP1A, PARP10,
GIGYF2, OPHN1, DNAJB2, TBC1D7, FGFR1, SMAD4, XBP1, CEBPA, ATRAID, PATL1, DCUN1D3, ECSCR, PRKCA, FBXO33, UBQLN2, CNOT10, SGF29, ABCG1, PTPN1, RAD23B, IL20, LAT, SLC6A9, SRCIN1, ARRDC4,
AGER, MIR103A1, CELF4, NLRP7, HSPA1A, MYDGF, USP13, MBIP, AXIN1, ZFYVE28, PSME3, IGF1, HAMP, NPPA, CDK5R2, MTA1, SET, STK11, ADAM10, MRNIP, CSNK2A1, ITM2A, SMAD3, ZAR1, SEMG2,
HMGCR, SFRP1, ECT2, CAPN3, MRPL13, PLAU, ZAR1L, EPPIN, MIR92A1, EIF2S3, BRMS1, TFAP4, CREBL2, PRKDC, NSF, PTX3, PIK3CA, SYAP1, ASPH, IGF2BP1, PRLR, DAZL, ARHGAP5-AS1, IREB2, RPUSD4,
MIR299, EIF4G2, PYM1, BANK1, PHIP, ALKBH1, TNFSF18, DESI1, S100A10, TRIB1, CNOT1, INHBA, HHATL, RUNX1, MIR181B1, VPS35, ZDHHC2, NTRK2, COPS7A, EFNA3, EIF1B, F8A1, PICALM, UCN, FHIT,
NSUN3, MT3, DIO2, RAC1, NDUFA13, ENC1, ANG, ULK1, CRTAP, USP4, STUB1, MIR503, WDR5, PELI2, PRR16, MIR152, DDX25, GABARAP, PFDN5, IL33, MTG2, MIR29A, UNC119, BLM, LRPPRC,
TIFAB, EIF2B1, NANOS3, PCSK9, EIF2S2, PDCD10, BIRC2, PRMT1, LACRT, TIPARP, ASTL, MIR28, DNAJA3, TMEM9, IL23A, AGO2, FGR, PSMD14, TRAF7, TRAF4, RIDA, PIK3R5, SNF8, UBQLN3, MIR133B,
ZNF385A, TLR3, MIRLET7I, IBTK, ELP3, BACE2, DDA1, TSG101, DAXX, AGT, EREG, TLK2, EEF2KMT, FXYD1, PSMB1, PROM2, ABCF1, TNIP1, USP17L2, YTHDF2, CSNK2A2, TRAP1, NSMCE3, NSD1, FIRRM,
PTPN2, AGAP2, ZBED3, HSP90AB1, RACK1, DCUN1D2, FBXO4, MIR181D, LYN, ELP2, AZIN2, PAXIP1, CCDC6, PRKN, MIR20A, EIF3H, PABPC1L, MIR6086, NECAB1, MIR9-1, RPL13A, RILP, ZER1, NUPR1, FGF18,
IGFBP5, CELF1, GPER1, C9orf72, SERPINF2, GABARAPL2, SP1, PTPN22, EGR1, STOX1, MUSK, HELZ, TPX2, TRAF2, CARD9, FAF1, SECISBP2L, SPSB4, STRADB, PSME3IP1, UPF3B, LIMCH1, GLMN, AKT1S1, DNAJC1,
CDC25A, NOLC1, MAGEA2B, NEURL1, BIRC7, PRICKLE1, LIF, CEP63, RDX, DCUN1D5, PURB, HNRNPU, NPM1, ELAVL1, MYCBP2, CLN3, RIPK3, FKBP8, TNFRSF1A, RAB3GAP2, PPP1CA, DDX6, UBE2N, PFDN4, PAIP1,
PYCARD, ELP1, UBE2V2, IL1B, GSAP, BCCIP, MAP3K4, PUM2, AIRE, LDLR, TLR9, OTUD6B, PABIR3, USP9X, DAPK3, PASK, ACER2, KCNE2, USP16, ZNF418, UNK, MIR1271, SNX12, ACVR2A, SERPINB12,
PARL, COPS6, MMD, CUL3, ITCH, MIR186, MIR128-1, TOB1, RNF41, IL31RA, ADAM9, SIAH2, TSPO, CIRBP, TNRC6C, CCL21, NECAB3, OSBPL7, CD300A, NXN, TREM2, AJUBA, APOE, ATXN3, NELL1,
MAP1A, FGFR4, HES1, SACK1D, VEGFA, IGF2BP3, LTB, COPS9, HDAC3, FLNA, NFAT5, KDM1A, CYFIP1, UBE2V1, MIR29C, PLK1, NAT10, GTF2H1, TF, IP6K2, NEK10, RAB7A, DAP, MIR134, EIF2A,
FER, QTGAL, FLT3, ROCK1, ACOT8, SNX1, STK33, AKT1, MELTF, CDKN1B, EIF3E, CASS4, MYH9, USP19, PLAUR, SPOCK3, ATG7, KRT17, SERPINB13, SPRTN, ETAA1, ABL1, RHBDF1, CSNK1D, MESD,
SLC2A10, IST1, COPS2, MMP14, FAM20A, IL13, OTUD4, TRIM71, CTSA, MIR182, TSPAN5, JAK2, XRN1, PUS7, MIR101-1, BCL10, PTPRC, IRAK4, DTX3L, GAS1, CLN6, FXR2, MIR1-1, OAZ1, FADD,
PPIA, DAZ3, ABCA7, SOCS5, PTK2, ELP6, KLF4, LAMP3, AURKAIP1, LDB1, PLK2, NECAB2, MIR16-1, PTPRJ, PEF1, SNRNP70, RASAL2, CENPX, IL23R, C3, NDFIP2, KRT13, MAPK1, FAXDC2, HDAC8,
ETF1, CPEB4, ATG101, SSB, DEFB114, ATG13, ELP4, CRY1, RARRES2, LILRB2, SLIT2, TARBP2, ENO1, CENPS, GGA3, RARA, RAD23A, PINK1, ITGB2, PRG3, NKD1, ANXA2, IL10, DIP2B, NEDD9,
HIPK2, ERRFI1, PTK6, NOP53, APP, SRP9, MMP2, PIK3R6, HPN, MIURF, MIR590, UBB, USP38, EDNRB, PTPN3, DHFRP1, CYFIP2, CSNK1A1, PDCL3, ISG15, HNRNPD, TAF7, SVBP, INAVA, CHMP6,
CDC37, MAGEC2, MIR206, CSDE1, CTNNB1, USP5, PLXNB2, DAPL1, ARRB1, CTIF, CBFA2T3, RTRAF, IL7, SHMT2, MIR365A, BMP2, IKBKG, RB1, GPS1, HERPUD1, RGP1, CEP85, CAMP, CFL1, MUL1,
KDR, NUB1, INHBB, CDYL, PRKAR1A, AKTIP, MIR15A, RBM4, TNP1, TMX1, MIR644A, SFRP2, MIR379, CDC25C, DNAAF4, UBXN2A, AGO4, MIR27A, RHOBTB3, PACSIN3, EIF4G1, C4BPA, ITGB1BP1, CD80, YTHDF1,
METTL18, SNX9, NUDT15, METAP2, RTN2, EIF4A3, BCAP31, ASB9, GDPD5, FBXW7, CEP43, RPS6KA1, SOCS4, RANBP9, TIA1, EIF2B4, PSMC3, MIR24-1, CALCA, MIR21, ECM1, METTL3, TENT5B, EIF4B, COA3,
C4BPB, PYHIN1, PDCD6, PIAS1, MEST, GFAP, CEACAM1, PM20D2, TAOK3, ADRM1, COMMD1, PSMC1, MIR96, AGO1, EIF2AK1, LATS1, EIF4G3, RABL3, TAF1, LRP2, DIP2A, FXR1, IL4R, BEX2, ADRA2A,
ATP5IF1, COPS3, NEDD4, DEPTOR, IL10RA, CDK5, PRKAR2B, STX5, HAP1, NUCLEOLIN, RPL26, TGFBR1, RAPGEF2, RALBP1, METTL5, EPRS1, TNFSF15, HUWE1, NCK2, FOXO3, PSMC5, SECISBP2, EGLN2, NDUFS4, TRIM40,
PPP1R15A, SNCA, SPINK6, CDH1, MIR495, RAP1A, IAPP, PRRC2C, CTF1, KLF2, YBX2, EIF2S1, FAM107A, ERBB2, CARD10, TCF25, PSMB6, KLF15, C8orf88, BAG5, CDK5R1, METTL8, MTOR, FGA, KLHL40,
NANOS2, EP300, SOAT1, RTN3, MPV17L2, UHMK1, CAV3, NKD2, CLU, HPSE, DAZ4, NCK1, VTN, MIR448, CIB1, CNOT9, RPS2, TPR, SEMA4D, ARL2BP, GNA12, PSMD1, DAZ1, AMER1, OGFOD1,
IGFBP3, IFNG, SHH, NOS2, LARP4, TLR6, MIR29B1, F12, PINX1, CAV1, NEDD4L, MIR31, L3MBTL3, WNK3, RPS3, PSMB3, SASH1, CD81, CAMLG, RAP2B, AGO3, MIR323A, CEP78, CACTIN, MIR17,
IL12A, HSPG2, SF3B3, KSR1, SEPTIN4, CTSC, KAT2A, UBA2, PIAS4, RPUSD3, SPINK9, TMED10, SEC22B, SQSTM1, XPO1, MIR939, PRR5L, TCF7L2, MST1R, MIR212, FETUB, FBXO2, IRGM, QKI, ACE,
IL15, PHB1, IL21, CSPG4, HHEX, MAGEA3, MIR144, PER2, ADIPOQ, GSKIP, PARD3, PKP1, KAT14, RNFT2, PFDN2, IL2RG, HMGA2, LRRK2, VGLL4, PSMC4, CD86, MSI2, MIR200B, CASP8, MIR200C,
EEF2, MAP2K5, INPP5E, EIF6, DBNDD2, CPEB3, S100A12, RFPL1, MIR877, CUL4A, PXYLP1, PLD1, PARK7, PAIP2B, ANGPT1, GATA1, YEATS2, TMF1, FGF1, SEM1, SH3RF2, TAB2, PCIF1, EIF2B2, PSMD3,
MIR361, AZIN1, RTN4, MIR10B, RWDD3, CSTB, CRYAB, COPS8, ZFP36, PML, NIBAN1, UBQLN4, GRN, PLA2G10, MIR339, ARAF, BRAF, SUMO1, VCP, VPS28, EPHA4, RNFT1, GTPBP4, MTPN, SERBP1,
PABPC1, ATP13A2, IL17D, RBM4B, CDK2, YWHAG, DHX29, CRB2, DAZ2, LRRTM3, EZR, WDR91, MSN, VIP, COP1, RAP2C, TIMP4, PLCB1, NR1H3, ELP5, DTL, MIR210, RB1CC1, EIF4ENIF1, TGFB1I1,
PSMC6, EIF4E, FLOT2, DDB1, EIF5, PAQR3, GIPC1, BZW1, SESN2, DAB2, UBE2S, PSMA7, TNF, APCS, PRSS37, IRAK1, SERTAD1, PERP, TACO1, PRRC2B, TMTC3, MARCHF2, CREBRF, WAC, CENATAC,
UBE2C, HSP90AB3P, FAM20B, SPOPL, RSPO1, TCOF1, TNRC6A, MIR153-1, ZCCHC13, TBX1, NEDD8, TTC36, MIR181A2, WASHC1, EIF2AK3, FOXF2, FBXW8, IL12B, MIR106B, JTB, MGAT3, LIN28A, MIF4GD, EEF1A2, FANCM,
RIPK1, IRAK3, PANO1, RNF180, FASTKD3, TAF9, PKMYT1, PHF20L1, NLRC4, PHF23, PSEN1, CCL5, MIR346, ZYG11B, ZCCHC4, LILRA2, KLHL31, TENM1, KLHL25, RGS2, MAP3K7, RNF128, MIR345, PSMA4, CHP1,
SH3BGRL, WT1, PTK2B, FZR1, UPF1, CCL19, PATL2, CNOT7, TPPP, AARS1, TNFAIP3, SPRY2, TRAF6, WNK1, TADA2A, IL13RA1, DYRK1A, SMAD7, MIR221, ALAD, EIF2B5, PSMA2, RAB1B, EEF2K, FGF19,
MAPK8IP1, CSTA, NRDC, DHX9, GZMB, MIR145, PTEN, ATG14, CDK5RAP3, PSME2, UBXN1, FLT1, COPS4, A2ML1, CSF1R, TRIM6, IFT54, FGF10, ALKBH5, SAMD4B, ZFP36L1, DAB2IP, DNAJA1, METTL14, TSPYL5,
RPL23, ANXA2P2, PLK3, EDN1, ELOB, TNFRSF1B, MAP2K3, RPS4X, IFNGR1, LARP1, OAZ3, NLRP2B, ABI1, DYNAP, SVIP, NMNAT2, TGFB1, FBH1, ATF4, PPM1E, GSPT1, TSPAN15, DIRAS3, CCDC88A, TRIM44,
LCP2, RCHY1, UBE2D1, MST1, MIR26B, BEX4, MIR218-1, TNFRSF10A, MIR378A, RHOA, CCDC134, PABIR2, MIR100, DDR2, EIF4EBP1, TOM1L1, TSPAN17, INSM1, UBR3, RPL11, MAD2L2, FMN2, RYBP, DCAF1, ITGAV,
PSMD4, BMP4, FLT4, EIF2AK4, ITM2C, BBS7, UHRF1, JMJD4, IVNS1ABP, VEGFB, TYMS, PSMD2, INCA1, FOXO1, XIAP, PDCD4, FMR1, RAB1C, PSMA5, PSMB2, BARD1, EIF4A2, EIF3K, ERCC6, MAGEA2,
F8A2, MOB1B, ZC3H12A, GPRC5A, SNX33, MIR208A, USP25, MIR132, UBE2K, NSUN5, HSP90AA1, STYX, WNT7A, CPEB2, MAPK7, ATXN2, HSPA1B, PIK3CG, PTPN13, TRIM39, MAPK8, THY1, MALSU1, MIR148A, KNG1,
LRP1, DUS3L, FURIN, GPC3, DIPK2A, TSPYL2, RTN1, SENP2, SEPSECS, TOLLIP, CCBE1, ALKBH3, MTBP, EIF4H, CLN8
